Relations of Homo sapiens CCR10 in MSigDB transcription factor motif sets, through Pathway Commons

CCR10 has its expression controlled by AHR; ELF2; MAF; NRF1; SP1.